Organism: Homo sapiens
Source: Harmonizome dataset DisGeNET Gene-Disease Associations
Set type: disease
Association: gene-disease associations curated from genetic association studies
Measurement: genetic association by data aggregation from genome-wide association and other genetic association studies

Genes (46):
GIT2, PLA2G15, PTGS2, ACCS, GH1, LAMC2, FLT4, NGF, IL6, CD6, VEGFC, IL15, ASIC3, NBEAL1, TMSB4X, PKD2L1, MMP9, NHS, BTBD8, FGF2, MMP19, IL10, JAK2, CRP, SLC7A2,
TRPV5, TGFB1, CSF2, IL1B, CAMP, VDR, PER2, ADM, IL1A, CHPT1, HIF1A, AGTR1, TNF, ACSS2, DHDDS, VEGFA, PPP1R2C, ELN, GKN1, CBR1, ALB

Gene list: Pressure Ulcer
Link: https://www.disgenet.org/browser/0/1/0/C0011127
